Organism: Caenorhabditis elegans
Source: Alliance of Genome Resources disease annotations
Evidence codes: IEA electronic annotation; IMP mutant phenotype

Associated genes (4):
- dyn-1 (Dynamin): implicated via orthology, IEA based on DNM2 (Hsa), Dnm2 (Mmu)
- mtm-1 (Phosphatidylinositol-3,5-bisphosphate 3-phosphatase mtm-1): implicated, IMP (op309) PMID:12788949 | implicated via orthology, IEA based on Mtm1 (Mmu), mtm1 (Dre)
- mtm-6 (Phosphatidylinositol-3,5-bisphosphate 3-phosphatase MTMR6;phosphatidylinositol-3,5-bisphosphate 3-phosphatase): implicated, IMP (ar513) PMID:14565969
- mtm-9 (Myotubularin-related protein 9): implicated, IMP (ar479) PMID:14565969

Further genes annotated to more specific terms (4):
amph-1, F56C11.3, unc-89, zak-1

Disease: centronuclear myopathy
A congenital structural myopathy characterized by abnormally located nuclei in skeletal muscle cells. The nuclei are located in the center of the cell, instead of their normal location at the periphery.
Identifier: DOID:14717
Synonyms: centronuclear myopathies; MTM1; myotubular myopathies; myotubular myopathy; myotubular myopathy 1
Parent terms: is a congenital structural myopathy
Child terms with annotated genes: autosomal recessive centronuclear myopathy (4); autosomal dominant centronuclear myopathy (1); centronuclear myopathy X-linked (3)
